GO term: CTP binding
Species: Escherichia coli K-12
Database: Gene Ontology annotations
Description: Binding to CTP, cytidine 5'-triphosphate.
Identifier: GO:0002135
Parent terms: is a pyrimidine ribonucleotide binding; is a anion binding
Aspect: molecular function
Evidence codes: IDA direct assay

Complexes and other annotated entities (1):
- Aspartate carbamoyltransferase complex: enables, IDA PMID:22906065
